Organism: Mus musculus
Source: Enrichr library KOMP2 Mouse Phenotypes 2022
Set type: genes associated with a phenotype
Resource: https://www.mousephenotype.org/

Genes (146):
Card11, Ror1, Niban3, Rnf223, Rhag, Clec5a, Spryd4, Fam219a, Zc2hc1c, Scel, Btbd18, Terb1, Nfam1, Spink13, Cer1, Mapkapk3, Shisal1, Pglyrp4, Arb2a, Zc3h11a, Marveld3, Adnp2, Clnk, Mmp20, Asb16,
Lgr6, Angpt2, Casp14, Fam185a, Ubl4b, Atp1a1, Aadac, Rnf208, Prss21, Fam53a, Prss57, Rpap3, Aim2, Prss54, Krt27, Cd38, Btbd17, Cimap1b, Rnf5, Gdap1, Trabd2b, Nfil3, Marchf3, Klhl1, Ccdc198,
Ccl28, Prss12, Ace2, Babam1, Prss48, Krt72, Kcnn4, Rlim, Btbd7, Mfng, Pstpip1, Ecscr, Dhx8, Fam167a, Rnf148, Adk, Tmem248, Ythdf3, Crx, Rras2, Kbtbd3, Psmb11, Prss33, Krtap7-1, Anxa1,
Nuggc, Prss35, Lhx5, Fam161b, Meis3, Agpat5, Arl16, Ptgis, Tyro3, Proser2, Fbxo25, Apobec1, Chst2, Cul9, Ube2n, Foxn1, Dtx4, Krt33b, Gin1, Sack1d, Odaph, Gabra5, Ubd, Calb1, Spata31f3,
Naa38, Lrrc17, Gpr83, Ddb1, Kif16b, Klk11, Ak7, Krt33a, Arg2, Bbs12, Ppp4r3b, Clock, Rnf168, Minar1, Itgb6, Ano2, Churc1, Psen2, Ascl5, Irf4, Prss55, Gdf6, Asb5, Cabin1, Ccr3,
Sox14, Fam124a, Fam81a, Fgf20, Slc29a3, Camk4, Cactin, Apbb1ip, Chuk, Prdm8, Rffl, Zfat, Asphd1, Mtap, Vegfd, Fhip2b, Fmo3, Amelx, Stx7, Spred1, Prkab1

Gene list: Abnormal Thymus Morphology (MP:0000703)
